Organism: Homo sapiens
Source: Enrichr library Rummagene signatures
Set type: gene sets mined from supplementary tables of open-access papers
Resource: https://rummagene.com/

Labelled up (130):
UBAP2, MINK1, ZNF841, SMG5, KEAP1, VIRMA, DTNB, MET, E2F2, GRWD1, PRRC2B, DNAJC11, ITFG2, ACP6, EPS15L1, POLQ, GRHPR, MTERF4, ARID4A, EDC3, AKNAD1, PARP4, UBR5, UBQLN1, HTT,
AURKB, ELF2, TMTC2, DCTN4, FABP6, THEMIS2, MTO1, XPR1, GRM4, SNRPN, KLHL20, RPS14, TATDN3, KIAA1549L, BRWD3, ADPGK, PPARGC1B, COG5, RAN, MAPKBP1, ZNF638, LRBA, UBA7, PHGDH, SNURF,
STIM1, SATB2, CDCA5, ANKAR, IFNLR1, EPB41, RBPMS2, EVA1C, DDX55, SMARCC2, BICD2, PHRF1, KLHL25, PGS1, SHC3, ADAMTS6, UCP2, PRKDC, BAZ1B, AHI1, SMAD7, FLOT2, RDH11, MIB1, ICAM1,
RERE, REV1, FAM193B, ARHGEF19, NOX4, ATP6V1C1, ACACA, AHNAK2, GTF3C1, GNB1L, CUL4A, RBM26, RBCK1, FBLIM1, ATP13A1, CD40, USP9Y, TMEM165, RNF213, SCN8A, KANK2, PRKCE, ZNF267, MT-ND5, PDE4D,
MCM9, VAT1L, ARPIN, SMURF2, DOCK1, PREX1, BRWD1, TSLIG3A, RFX3, PRPSAP2, CSNK1G1, UBXN6, CAPN2, ZNF836, C2CD2, MLF2, CHAF1A, ATP5MC1, TTLL5, LAPTM4A, KATNAL1, JUP, PTGES3, SNX9, UGGT2,
HNRNPH3, VPS18, MLH3, PPWD1, WDFY1

Gene set: PMC7221502-bgz154 Suppl Supplementary Data 2.Xls-Up T Vs N-Unnamed 13
Study: PMC7221502
